frontal head air sac
Drosophila melanogaster, Alliance of Genome Resources curated wild-type expression

Largest tracheal air sac of the adult head, extending ventrally and anteriorly to the brain. It corresponds to the expansion of a ventral branch of the cervical trachea. It flanks the cibarium and extends forward and upward around the gnathal ganglion and brain to the level of the antennae and the ptilinal suture. A small dorsal branch extends into the antenna and forms the antennal air sac.

Identifier: FBbt:00003102
Parent terms: is a head air sac

Genes expressed here (3):
- ImpL2 (Ecdysone-inducible gene L2): (embryonic stage 16, RNA in situ) PMID:8306886; (embryonic stage 15, RNA in situ) PMID:8306886
- Ser (Serrate): (embryonic stage, transcript expression) PMID:1840519; (embryonic stage, protein expression) PMID:1840519
- Shark (SH2 ankyrin repeat kinase): (embryonic stage, immunohistochemistry) PMID:7892198
